# il6r

Organism: Homo sapiens
Source: Harmonizome dataset GeneRIF Biological Term Annotations
Set type: biological term
Association: gene-biological term associations from literature-supported statements describing functions of genes
Measurement: association by literature curation

Combining with interleukin-6 and transmitting the signal from one side of the membrane to the other to initiate a change in cell activity. (Gene Ontology, GO_0004915)

Genes (27):
- ADAM17 (ADAM metallopeptidase domain 17)
- ADGRE5 (adhesion G protein-coupled receptor E5)
- CRP (C-reactive protein)
- CXCL8 (C-X-C motif chemokine ligand 8)
- EGFR (epidermal growth factor receptor)
- FGF2 (fibroblast growth factor 2)
- HDAC9 (histone deacetylase 9)
- HNF4A (hepatocyte nuclear factor 4 alpha)
- ICAM1 (intercellular adhesion molecule 1)
- IL13 (interleukin 13)
- IL1B (interleukin 1 beta)
- IL2RB (interleukin 2 receptor subunit beta)
- IL6 (interleukin 6)
- IL6R (interleukin 6 receptor)
- IL6ST (interleukin 6 cytokine family signal transducer)
- JAK2 (Janus kinase 2)
- MAP2K1 (mitogen-activated protein kinase kinase 1)
- MIR145 (microRNA 145)
- MIR23A (microRNA 23a)
- SOCS3 (suppressor of cytokine signaling 3)
- STAT3 (signal transducer and activator of transcription 3)
- TIMP3 (TIMP metallopeptidase inhibitor 3)
- TNF (tumor necrosis factor)
- TNFRSF11B (TNF receptor superfamily member 11b)
- TNFSF11 (TNF superfamily member 11)
- VCAM1 (vascular cell adhesion molecule 1)
- VEGFA (vascular endothelial growth factor A)
